Organism: Macaca mulatta
Source: Gene Ontology annotations
Aspect: cellular component
Evidence codes: IBA biological aspect of ancestor; IEA electronic annotation

Genes annotated directly (4):
- LOC703257: is active in, IBA
- SNAP91 (synaptosome associated protein 91): is active in, IBA
- PICALM (phosphatidylinositol binding clathrin assembly protein): is active in, IBA
- DNAJC6 (DnaJ heat shock protein family (Hsp40) member C6): is active in, IEA

GO term: extrinsic component of presynaptic endocytic zone membrane
The component of the presynaptic endocytic zone membrane consisting of gene products and protein complexes that are loosely bound to one of its surfaces, but not integrated into the hydrophobic region.
Identifier: GO:0098894
Parent terms: is a extrinsic component of presynaptic membrane; part of presynaptic endocytic zone membrane
